Hemoglobin SC Disease
Homo sapiens, DisGeNET, all sources

UMLS: C0019034
Class: Disease or Syndrome

Score 0.1 to 0.3 (2):
HMOX1, SPTA1

Score below 0.1, mostly text-mined (5):
- HBB (hemoglobin subunit beta)
- MTHFR (methylenetetrahydrofolate reductase)
- THBD (thrombomodulin)
- VCAM1 (vascular cell adhesion molecule 1)
- RN7SL263P (RNA, 7SL, cytoplasmic 263, pseudogene)
